# intracellular calcium ion homeostasis

Organism: Pseudomonas aeruginosa PAO1
Source: Gene Ontology annotations
Aspect: biological process
Evidence codes: IMP mutant phenotype

A homeostatic process involved in the maintenance of a steady state level of calcium ions within a cell.

Genes annotated directly (1):
- PA4107 (hypothetical protein): involved in, IMP PMID:24918783

Identifier: GO:0006874
Synonyms: cellular calcium ion homeostasis
Parent terms: is a intracellular monoatomic cation homeostasis; is a calcium ion homeostasis
